GO term: UDP-xylosyltransferase activity
Species: Danio rerio
Database: Gene Ontology annotations
Description: Catalysis of the transfer of a xylosyl group from UDP-xylose to an acceptor molecule.
Identifier: GO:0035252
Parent terms: is a UDP-glycosyltransferase activity; is a xylosyltransferase activity
Child terms with annotated genes: protein xylosyltransferase activity (1); ribitol beta-1,4-xylosyltransferase activity (1); xylosyl alpha-1,3-xylosyltransferase activity (1); EGF-domain serine xylosyltransferase activity (1); UDP-D-xylose:beta-D-glucoside alpha-1,3-D-xylosyltransferase activity (2)
Aspect: molecular function
Evidence codes: IBA biological aspect of ancestor; IEA electronic annotation; ISS sequence or structural similarity

Genes annotated directly (4):
- gxylt1a (glucoside xylosyltransferase 1a): enables, IEA
- gxylt1b (glucoside xylosyltransferase 1b): enables, ISS; IBA; IEA
- poglut2 (protein O-glucosyltransferase 2): enables, ISS
- xxylt1 (xyloside xylosyltransferase 1): enables, IEA

Further genes annotated to more specific terms (2):
- rxylt1 (ribitol xylosyltransferase 1)
- xylt2 (xylosyltransferase II)
